mRNA modification
Homo sapiens, Gene Ontology annotations

The covalent alteration of one or more nucleotides within an mRNA molecule to produce an mRNA molecule with a sequence that differs from that coded genetically.

Identifier: GO:0016556
Parent terms: is a RNA modification; is a mRNA metabolic process
Child terms with annotated genes: mRNA pseudouridine synthesis (11)
Aspect: biological process
Evidence codes: IBA biological aspect of ancestor; IDA direct assay; IEA electronic annotation; NAS non-traceable author statement; TAS traceable author statement

Genes annotated directly (16):
- A1CF (APOBEC1 complementation factor): involved in, IDA PMID:11134005
- ADAR (adenosine deaminase RNA specific): involved in, IDA PMID:10836796
- ADARB1 (adenosine deaminase RNA specific B1): involved in, IDA PMID:18178553
- APOBEC1 (apolipoprotein B mRNA editing enzyme catalytic subunit 1): involved in, IDA PMID:11134005; IEA
- FBL (fibrillarin rRNA 2'-O-methyltransferase): involved in, NAS PMID:39570315
- FBLL1 (fibrillarin like rRNA 2'-O-methyltransferase 1): involved in, NAS PMID:39570315
- HNRNPAB (heterogeneous nuclear ribonucleoprotein A/B): involved in, IDA PMID:11134005
- METTL14 (methyltransferase 14, N6-adenosine-methyltransferase non-catalytic subunit): involved in, IDA PMID:27281194; IDA PMID:27373337; IDA PMID:27627798; IBA; 1 more
- METTL3 (methyltransferase 3, N6-adenosine-methyltransferase complex catalytic subunit): involved in, IDA PMID:27373337; IDA PMID:27627798; IBA
- NOP56 (NOP56 ribonucleoprotein): involved in, NAS PMID:39570315
- NOP58 (NOP58 ribonucleoprotein): involved in, NAS PMID:39570315
- RPUSD3 (RNA pseudouridine synthase D3): involved in, TAS
- SNU13 (small nuclear ribonucleoprotein 13): involved in, NAS PMID:39570315
- SYNCRIP (synaptotagmin binding cytoplasmic RNA interacting protein): involved in, IDA PMID:11134005
- TRUB2 (TruB pseudouridine synthase family member 2): involved in, TAS
- WTAP (WT1 associated protein): involved in, IEA

Complexes and other annotated entities (3):
- Box C/D snoRNA-Guided RNP methyltransferase complex, FBLL1 variant: involved in, NAS PMID:39570315
- Box C/D snoRNA-guided RNP methyltransferase complex, FBL variant: involved in, NAS PMID:39570315
- C-to-U editosome complex: involved in, IDA PMID:11134005

Further genes annotated to more specific terms (9):
DKC1 PUS1 PUS3 PUS7 PUS7L PUSL1 RPUSD2 RPUSD4 TRUB1
